GO term: dentinogenesis
Species: Sus scrofa
Database: Gene Ontology annotations
Description: The process whose specific outcome is the formation of dentin, the mineralized tissue that constitutes the major bulk of teeth. Dentin may be one of three types: primary dentin, secondary dentin, and tertiary dentin.
Identifier: GO:0097187
Synonyms: dentin development; dentine development
Parent terms: is a odontogenesis of dentin-containing tooth; is a anatomical structure formation involved in morphogenesis
Aspect: biological process
Evidence codes: IEA electronic annotation

Genes annotated directly (1):
- SERPINE1 (serpin family E member 1): involved in, IEA
